Gene set: MPG
Species: Homo sapiens
Database: Enrichr library huMAP
Set type: proteins that physically interact with the named protein or belong to its complex
Resource: http://proteincomplexes.org/

Genes (13):
- RPS5 (ribosomal protein S5)
- KBTBD4 (kelch repeat and BTB domain containing 4)
- RPS27 (ribosomal protein S27)
- RPL14 (ribosomal protein L14)
- DDX47 (DEAD-box helicase 47)
- SND1 (staphylococcal nuclease and tudor domain containing 1)
- RPS25 (ribosomal protein S25)
- EMG1 (EMG1 N1-specific pseudouridine methyltransferase)
- RPL23A (ribosomal protein L23a)
- TSR1 (TSR1 ribosome maturation factor)
- RPL11 (ribosomal protein L11)
- RPL7 (ribosomal protein L7)
- ZNF622 (zinc finger protein 622)
